GO term: positive regulation of skeletal muscle contraction by regulation of release of sequestered calcium ion
Species: Homo sapiens
Database: Gene Ontology annotations
Description: Any process that activates, maintains or increases the frequency, rate or extent of skeletal muscle contraction via the regulation of the release of sequestered calcium ion by sarcoplasmic reticulum into cytosol. The sarcoplasmic reticulum is the endoplasmic reticulum of striated muscle, specialised for the sequestration of calcium ions that are released upon receipt of a signal relayed by the T tubules from the neuromuscular junction.
Identifier: GO:0014810
Parent terms: is a regulation of skeletal muscle contraction by regulation of release of sequestered calcium ion; is a positive regulation of striated muscle contraction
Aspect: biological process
Evidence codes: IDA direct assay

Genes annotated directly (1):
- GSTO1 (glutathione S-transferase omega 1): involved in, IDA PMID:11035031
